Organism: Homo sapiens
Source: miEAA, miRPathDB GO Biological process mature

microRNAs (7):
hsa-miR-138-5p, hsa-miR-200b-3p, hsa-miR-200c-3p, hsa-miR-27a-3p, hsa-miR-29b-3p, hsa-miR-29c-5p, hsa-miR-369-5p

microRNA set: response to vitamin A
